sperm mitochondrial sheath (GO:0097226)
Mus musculus, miEAA, GO Annotations indirect mature

microRNAs (2):
- mmu-miR-190a-5p
- mmu-miR-146a-5p
